# SP2

Organism: Homo sapiens
Source: Harmonizome dataset Pathway Commons Protein-Protein Interactions
Set type: interacting protein
Association: protein-protein associations from low-throughput or high-throughput protein-protein interaction data
Measurement: association by data aggregation

Sp2 transcription factor. This gene encodes a member of the Sp subfamily of Sp/XKLF transcription factors. Sp family proteins are sequence-specific DNA-binding proteins characterized by an amino-terminal trans-activation domain and three carboxy-terminal zinc finger motifs. This protein contains the least conserved DNA-binding domain within the Sp subfamily of proteins, and its DNA sequence specificity differs from the other Sp proteins. It localizes primarily within subnuclear foci associated with the nuclear matrix, and can activate or in some cases repress expression from different promoters. [provided by RefSeq, Jul 2008] (NCBI Entrez Gene Database, 6668)

Genes (11):
- ESR1 (estrogen receptor 1)
- SOX2 (SRY-box transcription factor 2)
- HECW2 (HECT, C2 and WW domain containing E3 ubiquitin protein ligase 2)
- ZDHHC17 (zDHHC palmitoyltransferase 17)
- NKX3-1 (NK3 homeobox 1)
- APP (amyloid beta precursor protein)
- IRF1 (interferon regulatory factor 1)
- BANP (BTG3 associated nuclear protein)
- HNF4A (hepatocyte nuclear factor 4 alpha)
- E2F1 (E2F transcription factor 1)
- NR0B2 (nuclear receptor subfamily 0 group B member 2)

Link: http://www.ncbi.nlm.nih.gov/gene/6668
